# row (relative of woc)

Organism: Drosophila melanogaster
Source: GTRD 18.06
Method: at least one ChIP-seq meta-cluster of the factor in the promoter, -1000 to +100 bp from the transcription start site

Bound genes (2273):
hog, SC35, lncRNA:CR45461, CG9886, l(3)72Dn, CG13295, CG11180, CG44088, Ube3a, tRNA:Met-CAT-1-1, CG33493, amx, Ravus, CG15443, CG11360, CG7745, Uba4, Cyp6a17, lncRNA:CR44127, CG7950, Dbp45A, CG17778, Pkc98E, Sry-beta, asRNA:CR46082,
cdi, CG15141, CG30491, CG8204, Ccs, Sf3a2, Cap-G, c(3)G, egg, Dhc36C, Ranbp21, wda, CG7218, Cnb, CG4995, TBC1D5, CG12391, CG17294, RhoGAP71E, CG5707, mdu, pad, CG6180, CG32161, Naa15-16,
Svip, Dg, PQBP1, Arp53D, Rcd-1, Irbp18, PCNA2, CG32066, Rrp1, Acph-1, Grip75, Phf5a, Trap1, cpb, CG15084, CG13032, CG13148, Nadk1a, rasp, Noc2, CG14613, dlt, SerRS, Zwilch, CG18170,
CG18428, CG32813, Gr63a, eIF3h, glo, Glut4EF, CG42372, CSN3, CG3803, RanGAP, snoRNA:Me28S-A1666a, Cyp4e2, CG7824, asRNA:CR42547, MFS14, scaf6, CG14817, asRNA:CR46093, Dolk, wake, Coq4, LRP1, Vrp1, sqh, CG42558,
CG3065, l(2)gd1, lncRNA:CR45433, MTA1-like, CG4259, Ubqn, tRNA:Tyr-GTA-1-8, CG11035, Sptz, CG13373, Cals, PIG-A, asRNA:CR45466, Sox14, CG42867, Cht9, lncRNA:CR41257, NC2beta, Nt5a, Ttc7, Bka, CG6136, tRNA:Arg-TCG-2-2, UQCR-C1, Arl1,
CG1910, Atg4b, Sgf29, Tsp42Ee, CG10222, temp, CG11857, mei-217, spag, Rat1, miple2, Asx, Mpcp2, eIF4EHP, CG4297, B52, CG8611, Spn42De, CG10232, lncRNA:CR45039, udt, alph, syd, CG5250, Nlp,
lncRNA:CR45472, Bsg, ClC-b, Fpgs1, mld, sug, CG1671, roh, bb8, COX5A, Unr, rtet, HisCl1, mnb, Rbcn-3A, porin, Tsp86D, CG31523, Esyt2, ND-30, CG10516, ppk12, CkIIalpha-i3, CG1663, Cnot4,
l(1)G0004, CG12851, CG5902, east, PIG-Wb, CG7706, CG3860, CG6574, Nepl19, Tom7, Pxt, Ino80, Pex19, Fkbp59, WRNexo, eEF1beta, CG11555, Sk2, crok, mRpS10, CG31161, mus201, Syx17, IntS1, Bacc,
CG44085, Tim23, CG4452, CG12795, CG13084, lncRNA:CR44149, lncRNA:CR45201, SdhA, Eaf6, CG8399, vlc, GATAd, CG18094, CG9166, slo, baf, CG17746, CG42271, FBgn0265186, DhpD, mei-41, janB, CG13742, CG11309, z,
MRG15, ex, CG14834, CG30427, MKP-4, Lis-1, or, tRNA:Asp-GTC-1-4, mask, PolG2, Dtwd2, CG6511, CG43295, cathD, Bicra, CG11755, l(2)37Cb, Sin3A, BI-1, INPP5E, CCT1, Nin, Atac3, Opa1, asRNA:CR45305,
jvl, upd3, CG43078, Lsd-1, CG5746, ana1, lncRNA:CR45444, hyx, CCHa1-R, ND-B12, spn-F, EMC1, CG17896, ema, snoRNA:U29:54Ec, su(sable), CG16711, CG11170, Mur2B, Mef2, htk, CG12499, lncRNA:CR43611, pnt, Kdm4B,
CG4949, dl, Epp, dpr19, BoYb, Usp5, CG7747, Incenp, Idgf3, lbm, RpL34b, Exo84, CG14683, Ugt35D1, Rdh1, mir-4912, Atx2, CG32533, Nsun2, mir-3643, CG7130, CG8526, Rpn3, mu2, Nup37,
snoRNA:Me18S-G1952, tRNA:Leu-CAG-1-8, CG2889, lncRNA:CR44078, NC2alpha, l(2)k01209, CG1647, GC1, CG8243, Bap170, snoRNA:U49:66Da, CG7492, asRNA:CR44053, Mec2, CG34199, CG13326, MAPk-Ak2, aru, MED14, CG14995, CG6769, CG9837, CG33964, snoRNA:Me18S-A469, asRNA:CR45738,
lncRNA:CR44974, Eip74EF, LSm3, CG13204, GlcT, CG30108, snoRNA:Me28S-A1322, Deaf1, CG13605, Aldh, mthl14, FBgn0263740, CG12929, asRNA:CR46048, CG16888, PXo, Amun, vir-1, CG2063, Polr1F, Strip, snoRNA:Psi28S-1232, Cht2, Cyp12e1, CG31974,
mRpS18C, mRpL51, ArfGAP3, Atac2, Taf2, Men-b, stx, Su(H), Uxt, fdl, Adk2, CG17065, FBgn0028974, CG46280, CG42553, CG34447, Zip99C, CG14969, CG12942, CG7352, tacc, CG12783, Prosalpha3, Drep2, CG32369,
CG5913, CG31219, sds22, Dhfr, Dic1, IntS6, Ctu2, CG2938, CG8298, Paris, snoRNA:Me28S-C3227b, Sfp26Ad, CG10321, Mob2, Epg5, CG44194, GNBP3, Sry-alpha, ArgRS, lncRNA:CR44299, AlaRS-m, PpV, mTor, mbm, Osbp,
CG5026, tok, asRNA:CR46097, nbs, pes, CG13667, Csk, Uxs, Xpc, Hou, CG11590, Sin1, Liprin-alpha, RpL28, by, CG13625, FBgn0040813, Cog4, slmb, MtnF, Hs6st, Orc3, CG13917, Hacd1, Gyc76C,
CG30120, tHMG1, CG4741, Syx1A, CG9921, Meics, Rok, CG14260, CG12099, lncRNA:CR43765, Papst2, Xpac, CG13807, CG1161, Ythdc1, jigr1, CG1486, Gbeta5, piwi, fs(1)h, Ocrl, hng1, mir-4980, CG3163, Zasp66,
snoRNA:Psi28S-1837a, CG13531, PolZ2, Psf1, Kyat, CG33523, Oseg1, Chi, CG13562, FBgn0033075, Rs1, Hexo1, aph-1, Fancm, Ddrgk1, CR43158, Raf, CG10859, RpL36, DCAF12, CG3594, Alas, janA, CG42535, CG13689,
CG2604, Taldo, Helz, mRpL41, CG16890, CG17230, Cul4, CG5359, Cen, CG3702, Prx4, Tango5, CG8833, AsnRS, Sos, ZnT49B, CG7386, CG9801, HSPBAP1, CG13197, RnrS, Diedel, lama, tRNA:Leu-TAA-2-1, snoRNA:Psi28S-3327b,
CG10366, Nacalpha, MESK2, Eno, Pex1, CG6191, ben, Gk2, neb, mRF1, Cp190, CG42568, swm, FBgn0053199, Scsalpha2, Cf2, EMC2A, superdeath, Nf-YC, nej, lncRNA:CR46119, Ada2b, tRNA:His-GTG-1-3, CG9360, Pez,
CG12290, mRpS9, Regnase-1, CG16743, Phax, Prp18, brwl, Kdsr, CG4975, Hs2st, CG12024, CG32196, wdb, noi, CG9231, Desat1, SrpRbeta, Lipt1, CG9062, asRNA:CR43730, Cul1, Su(var)2-HP2, RpS10b, Cubn2, CG33474,
Ilp6, SelR, sd, CG4301, Ets21C, asRNA:CR44067, Rpt5, CG11279, Spt-I, CG10171, lncRNA:CR44728, thoc5, CG12868, e(y)2, BOD1, cact, CG3386, ACOX1, tna, Ank, CG31100, Txl, Ssdp, CG17834, CG17385,
pbl, COX7A, lncRNA:CR43918, levy, CG31342, CG2021, PICK1, Spn42Db, Galk, RpL31, Dus3, endos, btz, CG13334, Vps13B, pont, CG14818, bur, CG31776, D12, Tnpo, CG6700, Acer, sw, snoRNA:Psi28S-3308,
CG42360, RnpS1, lncRNA:CR45914, spn-A, PolD1, CG4238, asRNA:CR45162, sax, CG14778, SERCA, CG7970, Zaf1, CG6785, CG3625, Gs2, CG3281, asRNA:CR43971, eIF1, CG10907, eIF3j, Gbs-76A, lncRNA:CR45279, Tdg, lncRNA:CR42549, CG5783,
Acsx1L, Las, lmgB, CG5515, twy, CG11109, wash, stil, Ipk2, Prp6, garz, NSD, pcm, ssp2, Hmu, pyx, ari-1, E(z), asRNA:CR43463, alpha-Man-IIa, E(Pc), CG7518, HPS1, tRNA:Val-CAC-2-2, CG12025,
CG2017, COX5B, wdn, MED1, Eip63E, pr, Hrs, CalpB, mkg-p, CG15784, RpL24-like, tty, Sec61beta, ea, ics, Gpdh3, MTPAP, drosha, Src42A, c(2)M, sip2, CG1582, Fur1, CG31344, CG8635,
Cdc50, asRNA:CR45142, brn, nSMase, Vps36, FBgn0033356, Lamtor1, CG13088, Art7, Trax, CG1227, CG6409, CG9784, eIF3c, Pex10, lncRNA:CR44458, CG4186, vib, CG15117, CG8460, Pabp2, CG2182, Efr, CG42740, Ctr9,
CNBP, CG34039, FBgn0264741, CG7872, Pdhb, CSN5, rhea, CG10147, tou, CG9555, CG7202, CAH3, rngo, tRNA:Pro-CGG-2-3, Su(dx), Bdp1, Syx6, Reg-2, Nxf3, Apl, mRpL21, gammaTub37C, CG5013, CoRest, msl-1,
Mob4, Hexo2, Nipsnap, ClpP, Prp40, hfw, uno, snoRNA:Me18S-G1620, Psn, Trissin, CG11906, SMC3, CG3253, Hip14, CG17168, Nup133, CG15237, DMAP1, CG32061, mnd, CG8159, CG30467, Pif1B, snRNP-U1-70K, plu,
CG43367, mir-994, CG13175, RpS14b, AlkB, spd-2, DnaJ-60, fln, bai, Zif, CG18343, heix, Bx42, CG14102, CG8617, CG1750, lncRNA:CR44218, FBgn0265185, kud, atl, tws, Coq2, Pex6, CG14829, CG15375,
Ref1, Jon25Bi, snoRNA:U14:30Ea, CG1764, ATPsynF, Sumo, eIF4E6, CG13177, Gbeta13F, CG6962, Ent2, RpS19b, CG12159, FBgn0001974, CG4970, slpr, Br140, Tmhs, Tspo, Dph2, JTBR, CG10336, CG4617, Jarid2, CG1513,
snRNA:7SKa, Mul1, CG30394, Syx8, PAN2, Sgf11, asRNA:CR43786, CG44242, CG8908, mura, CG32483, Orc5, Rpt3R, D1, Abi, Lcp9, Cyp6u1, Rpn1, ValRS-m, pod1, Slu7, mTTF, Lkb1, CG30349, CG7974,
CG7966, CaMKII, AIMP3, jim, DNAlig1, CG4598, qm, l(3)87Df, RNaseZ, CG34012, CG33228, CG5787, CG7739, Sfp24F, CG8135, Cks85A, RpL7A, dome, Ip259, Bulli, MFS10, Gbeta76C, magu, 128up, Mcm2,
CG18596, CG14657, sno, Nph, rictor, Pak, snoRNA:Me18S-C1366, CecB, CG10405, Mic26-27, eIF3e, Tsp42Ef, CG10948, PolD2, lncRNA:CR42646, Wdr33, FBgn0086081, Sam-S, CG6013, SPoCk, Elys, Usp14, veli, wal, CG8929,
CIAPIN1, scny, CG15543, asRNA:CR44416, PolE4, CG14868, Unc-76, Sf3b1, CG2493, RIOK1, CG8490, Rab40, sle, oaf, RhoGAP92B, CG6693, mute, CG9004, CG8292, snoRNA:Me28S-A2113, ari-2, Ns2, FBgn0037010, CG43346, mRpS21,
GatC, lig, Mys45A, Lrrk, peg, CG3335, Sf3a1, DCP2, Taf10b, BigH1, CG45101, ND-B8, PGAP5, CG15814, CG31368, TBC1D16, alphaTub84B, D2hgdh, insv, Myo95E, CG5131, CG14795, CG13994, Moca-cyp, CR44906,
asRNA:CR44690, rno, Socs44A, Atu, CG9346, CG11141, Gabat, cpx, sav, CG1233, CG14410, mei-218, Uba3, Ate1, Hsp68, Pms2, egh, CG5854, how, Polr2I, CG34417, CG42304, Cul3, CG17597, a10,
twf, snoRNA:Psi18S-920, nrv2, snoRNA:U49:66Db, Tsp2A, Rnb, Vsp37A, Rox8, CG5577, CG7099, jb, CG32163, Pgant7, CG7997, CG10214, CG7239, kraken, Taf13, CG12213, mRpS29, msb1l, MTF-1, Pop1, KLHL18, Polr2L,
mir-9384, Shawn, CG9626, RpL7-like, Kdm4A, Sirt1, CG1307, CG15208, Vps16B, Fbw5, RpS18, GlyRS, MnM, Ptpmeg, fs(1)K10, nanos, CHMP2B, Mocs2A, ACXD, CR43142, mRpS31, snoRNA:Or-CD11b, Vang, JIL-1, Rfx,
lncRNA:CR44507, Strica, exd, TFAM, CG11122, Traf-like, Rack1, CG12134, FBgn0039450, Lap1, rho-7, mir-4962, CG43191, CG4751, CG6454, Eogt, Trxr1, lncRNA:CR46257, lncRNA:CR45181, mthl7, CG4554, NimC4, Den1, Lsm11, CG12321,
CG1971, snoRNA:U29:54Eb, Gmer, CG31638, Sf3b6, HDAC6, CG8726, CG2217, Tap42, pigs, AOX3, FBgn0265193, Spn42Dc, Rab7, Rtnl2, alpha-Man-Ib, Madm, defl, CG42832, CG10804, RpS27A, Tsen15, tea, CG31211, CG9114,
Ptp61F, FBgn0021818, tefu, Spt7, CG42699, CG15120, CG11248, CG34228, rempA, IKKbeta, eIF2Bdelta, Rala, Duba, trio, tRNA:Trp-CCA-2-6, Lime, Alg10, GCS2alpha, CG10344, CG13933, CG14182, snoRNA:U14:30Eb, lncRNA:CR42862, MED27, Arl2,
CG31777, CG11658, NANS, asRNA:CR43467, trus, CG42496, Vha16-5, CG33107, Aladin, CG10365, Pka-C3, AdipoR, Kdm5, tRNA:Pro-TGG-1-4, LSm1, CG14695, fzy, mRpS28, Wdfy2, Pex11ab, CG8500, DCTN4-p62, Pde11, JhI-21, CG42697,
BCL7-like, Flacc, CG9393, Nup205, Surf4, snoRNA:Or-CD11a, CG7054, Axud1, CG6923, CG43190, PolH, CG5973, CG6144, scaRNA:MeU5-C46, JMJD7, Polr2C, Nup153, Akt, Gnpnat, VhaPPA1-1, Blos2, CG5554, mir-3641, CG17816, snoRNA:Psi28S-2444,
Tbc1d22, Arp8, CG30379, CG5715, omd, CG17681, CG9084, Sxl, asRNA:CR45925, Rab10, CG10209, CG9300, Nt5c, Vps25, Sap30, CG32681, mRpL15, Ppox, alien, mRpL35, CG8420, Blos3, Ptip, Rap2l, Reps,
Set, CG7600, Polr3E, CG43062, Nop17l, NaPi-III, MED10, Rab6, Sirt6, koi, ste24a, CG6179, cag, CG5516, lncRNA:CR30055, Usp10, Nedd4, CG8915, snoRNA:Me18S-A1576, Pbp45, Invadolysin, Mmp1, cuff, homer, GatB,
betaTub97EF, tRNA:His-GTG-1-4, Cand1, AsnRS-m, Prosbeta1, CG17186, CG43273, SecS, Nep1, CG3817, CG4984, Mt2, CG7985, snoRNA:Me28S-C3351, TfIIEalpha, CG13126, AP-1sigma, ergic53, lili, AP-2alpha, snoRNA:Psi18S-1086, Irp-1B, snoRNA:Me18S-A425, mRpS25, HINT1,
nwk, dnc, CG17163, CG31636, Ppat-Dpck, stwl, orb2, Ufsp1, ZnT77C, CG14903, Rab5, CG14610, lncRNA:CR44463, CG33170, CG4806, CG11413, smp-30, Mad, Als2, Picot, CG6420, Pyroxd1, strat, CG42497, CG3626,
Bug22, Cyp4d20, SerT, CG5381, snoRNA:Me28S-A774b, Vps26, bbx, CG7120, flfl, Elp3, Ada, Qsox1, CG9008, CG5793, CG9578, lncRNA:CR43958, Pof, Pde8, ohgt, THADA, asRNA:CR42254, ref(2)P, CG9706, dmpd, Pop5,
mEFTu1, CG1105, IntS9, Mtap, lncRNA:CR45237, Rrp42, rux, E(bx), CG10904, Jon65Ai, tra, CG17260, asRNA:CR46107, snoRNA:Psi28S-1060, Dpm3, CG12730, CG1142, Tango10, BtbVII, fon, Blm, inc, pasha, lncRNA:CR44417, Dbp21E2,
eIF2Balpha, dob, Mppe, CG3919, CG1965, CG18259, Rga, asRNA:CR46194, boi, CG32221, CG10324, CR43309, CG17776, Plp, CG11723, Atg1, Elba2, Dys, CG31875, CG12883, mir-4911, PrBP, RpS8, CG16865, Dd,
CSN7, Upf3, mRpS24, CG5946, Coprox, CG7772, Hexim, CG10543, Arpc5, Polr1H, Fib, Sys1, bon, Pak3, fray, RpL18, csul, NELF-B, CG12766, beta-Man, eIF4H1, lncRNA:CR43148, CG32022, Dhrs4, Cog2,
EloC, CG13321, sturkopf, Ppn, Rsph1, RfC4, Sod2, CG3634, CG9948, ps, lolal, ND-MWFE, ITP, CycB3, SA1, CG5653, CG9776, CG3085, yellow-f, CG10151, CG30109, CG11710, lncRNA:CR44316, CSN1b, CG11825,
CG4709, Alr, CG34213, CG17734, dmrt93B, Tcs6, CG5446, mle, AIMP1, Atg9, Ltn1, SF2, Aps, FBgn0264740, CG46339, HIPP1, ECSIT, ago, CG14352, Dp, CG45088, CG7914, CG6654, CG11629, Fibp,
GlnRS, Pgk, FBgn0086031, GstE14, Arts, Taf3, Iml1, smo, CG14435, CG4074, gek, enok, bocks, Art1, CG13220, Pask, ORMDL, CG5916, CG9003, IntS11, Art4, CG5214, CG6788, kz, nesd,
Prp31, ND-B17.2, kibra, Sgt, CG12446, Nelf-E, CG3008, CG15484, mRpL50, COX7B, Scgalpha, CG7881, Rbp1-like, mRpS2, CG11456, Mcm5, CG11980, bys, CG15514, GlcAT-P, Nmd3, SuUR, CG42232, Phb1, Leash,
Pten, CG11593, Sf3b2, Mtch, Taf1, shg, Klc, CG8043, Nup50, Ide, eIF5B, CG4291, wapl, Coop, scramb2, Drice, Snx27, CG2444, CG2617, CG42637, woc, cerv, lncRNA:CR45215, bmm, CG5953,
CG1523, CG31041, ksr, Cpsf160, CG14711, PGAP2, SNF4Agamma, GNBP2, Vha68-1, Mitofilin, Rab23, CG13151, CG9646, ValRS, mus101, CG8379, CG34203, Ack-like, CG34030, CCT3, Nup93-2, CstF50, CG30357, dbo, Neurl4,
mldr, FucTB, CG7656, Ythdf, CG5276, Tm1, Zdhhc8, Alg12, CG17068, Adck1, hzg, mip40, CG10527, Ing5, CG31999, Suv3, CG17807, Tmep, CG4707, FBgn0265190, Ublcp1, fsd, AnxB10, PolD3, MED8,
Rrp40, Brca2, CG13365, Exo70, FBgn0082953, ash1, CG14805, asRNA:CR46070, Pal1, Ero1L, CG12945, CG4338, MAN1, CG32318, CG4174, Tgs1, CG14194, CG7367, CG9981, CG1622, Prosalpha7, mRpL16, CG8281, asRNA:CR43964, Task7,
Sh3beta, ebo, CG43342, CG14005, ScpX, Pex11c, sstn, mRpS7, Srp54, FBgn0025687, wds, AGBE, dpa, dx, CG14664, Zip102B, CG16790, akirin, pall, Sec20, CG1463, Dek, CG7182, Not11, velo,
Ran, Hacl, asRNA:CR43916, Mnt, Xrcc2, CG33791, CG10375, CG13760, Clbn, snoRNA:Me18S-C1831, Gcn2, Nmnat, CG6565, PPP1R15, eIF2Bgamma, Buffy, Cpr, CG11858, snoRNA:Me28S-A774a, MED17, asRNA:CR44653, snoRNA:U3:9B, loj, mir-982, asRNA:CR44850,
Rm62, snRNA:U5:35D, kra, Snx21, Chd64, aurB, disp, Stam, CG4282, dare, Taz, CG15706, Trmt6, lncRNA:CR44826, Smox, CSN4, put, Sema1a, su(Hw), hfp, CG1275, ninaG, Ibf2, moi, CG11168,
CG14286, Wnk, nocte, CCT7, Vps51, NaCP60E, fat-spondin, Lrr47, CG34140, Paip2, Hsl, Dad, BHD, SoYb, Aos1, CG1236, Fatp1, CG9853, Catsup, Hers, CG12194, Hr78, lncRNA:CR44508, Dh44, Xpd,
ND-23, Msp300, l(2)k09848, MtnA, PolI, CG13806, ringer, CG15432, frc, SdhBL, bin3, CG17598, CG32202, lncRNA:CR45541, CG9849, Ppcdc, Fcp3C, Pino, CG6761, snoRNA:Me28S-U1848, eco, CG14693, CG7420, Daxx, CG32095,
IFT43, flr, spri, Lpt, CG6028, Sf3b3, Usp1, pygo, Gapdh2, CG5808, CG1354, psq, CG42361, lncRNA:CR44608, Ube4A, Tsp97E, Membrin, snoRNA:Psi28S-1153, Galphao, FBgn0259979, CG17977, mei-P22, Idh3a, CG13877, CG18081,
Fis1, CG3448, CG32407, lncRNA:CR43496, ph-p, CG14322, Sap130, CHKov1, Phae1, pum, CG34315, CG17233, CG15387, CG43783, CG10165, ghi, Cyp6a22, RfC38, Nadk1b, Smyd5, Rpt3, Agps, CG12547, Mkp, CG13024,
nAChRalpha4, FBgn0285962, dgt4, ND-18, CG3760, CG2162, p53, CG11334, RpL17, Dsor1, rho-5, mal, Mon1, CG3071, mxt, lncRNA:CR45643, Sdc, Ppcs, CG11999, Enoph, CG10194, cid, Vps50, GlcAT-I, Droj2,
Fbxl4, lncRNA:CR44632, CG7943, Dhod, TppII, ArgRS-m, InR, Clp, Wdr24, Pi3K92E, Spt3, Msh6, elg1, CG9705, CG17002, Usp8, Atg2, udd, snoRNA:Me28S-C3420a, drn, CG7148, fu, Marc, Rpn6, Dap160,
Cul5, asRNA:CR45928, Cdk8, BEAF-32, CG7728, CG34376, CG42557, ND-B15, Camp, Phf7, l(3)psg2, Fpps, CG11052, Orct, neur, Mlf, BNIP3, Nct, tRNA:Gly-GCC-1-1, CG42233, CkIIalpha, CG5412, Tsp39D, CG8132, Sfxn2,
Uev1A, CG7083, BCAS2, Hr96, Svil, CG34117, CaBP1, HP4, ACC, CG18766, Prx6b, hpo, CG10077, sau, CycB, snoRNA:Or-aca3, asRNA:CR44095, CG10877, CtBP, Uch-L5, dtn, CG43102, Gnf1, Arc42, Pp1-87B,
myd, CG14244, CG2201, PGS1, CG7694, Vav, ClC-c, CG10660, CG8036, gammaCOP, Reg-5, spz, Root, Drep4, PRL-1, RpL40, CG2906, Idh, CG15812, Sec3, Bx, Gnptab, CG11597, prd1, CG17078,
CG44838, tRNA:Val-TAC-1-1, wcy, mRpL18, CG12863, Dhx15, CG7530, und, mRpL9, asRNA:CR45865, PGRP-LB, lncRNA:CR44451, pths, snoRNA:Me18S-C419, gkt, beta'COP, snoRNA:Me18S-C1096, ApepP, CG5742, RIC-3, sncRNA:CR43603, CG13390, CG31612, Mad1, vih,
CG8312, asRNA:CR44843, Elp1, rpk, CG13380, rdog, CG11110, asRNA:CR43898, CG30389, Taf5, CG42258, CG9391, beag, Kap-alpha3, lark, CG13623, CG3776, Ntf-2r, Aduk, CG13748, mtm, CG18213, CG4390, lncRNA:CR33942, CG3107,
CG34164, CG8838, Tdrd3, Ugt37D1, beta4GalNAcTB, mir-986, Rich, Alg13, asRNA:CR43933, CG7987, Fem-1, crb, lawc, lncRNA:CR44809, CG14777, CG31650, SCAP, mEFTu2, Elp5, CG8950, DPCoAC, Jwa, CG9426, CG12155, if,
CG8837, Itpr, Cp110, Try29F, CG14478, Cftr, CG42837, MFS17, Dci, Arl4, msps, GstE12, eEF1gamma, Rtnl1, Bre1, cos, asRNA:CR45396, CG32176, pn, CG5535, CG8531, MED19, eIF5, nsl1, Glg1,
Naus, snoRNA:2R:9445410, Hip1, Not1, CG10418, lncRNA:CR44206, Secp43, morgue, Prosbeta7, CG15601, CG6712, lncRNA:CR45997, nxf2, Max, snoRNA:Or-aca2, l(3)05822, Tsp26A, eRF3, Tailor, Cyp4d2, GM130, CG15533, CG12104, Cbp20, Thor,
pix, CR18217, pigeon, lncRNA:CR43287, snoRNA:Me28S-G980, Orcokinin, CG5986, galla-2, atms, osa, PIG-H, Naxd, CG33229, snoRNA:Or-CD11c, APC10, asRNA:CR45485, Clc, TSG101, TTLL4B, CG3309, mir-303, CG14696, lncRNA:CR44331, CG34231, az2,
CG7737, AGO1, GAPcenA, Nnp-1, Ent1, Ras64B, pAbp, RpL34a, emei, GLaz, snoRNA:Edc3-a, Synj, PIG-P, CG3548, CG9331, Unc50, Cyp9f3, Sec23, Shark, gish, alpha-Spec, CG6550, CG9727, Tom20, krz,
CG31075, CG4036, Rtel1, FBgn0039959, RpS11, cbc, MFS16, Edc3, e(y)3, Clamp, Hrb27C, Sac1, CG46281, CG15877, Prosbeta2R2, CG12974, Smg5, CG1951, Prp39, snoRNA:M, Pif1A, MED16, ND-49, CG14545, fipi,
Psa, eEFSec, cold, alphaTub84D, Nufip, CG34159, CG5327, nes, brm, Srp68, CG30100, CG6695, tRNA:Trp-CCA-2-2, tRNA:Ile-AAT-2-1Psi, pasi2, Pgam5, Dhdds, SPARC, armi, Nep7, dlp, COX7AL, trr, unc, Tim10,
Mdh1, Hsdl2, yuri, Srlp, Lon, Lamtor2, snoRNA:Or-CD8, XRCC1, lncRNA:CR45531, IscU, SMC1, Pus1, Coa8, amn, CG12849, CG10738, CG4596, Rpp14b, Tfb1, ast, CG2921, nonC, fws, pic, snoRNA:Psi28S-1837b,
Nup62, Dlg5, snoRNA:Psi28S-3327a, ph-d, DCP1, asRNA:CR46029, Mocs2B, Nle, Vha68-2, mahe, rept, U2af38, CG5727, CG7394, lncRNA:CR44759, Ptp52F, BBIP1, ProRS-m, Prosalpha5, CG15011, coro, CG8578, CG31142, Sbds, Sp212,
fidipidine, MFS18, CG11149, CG6330, CG10914, CG5274, Mesh1, CG12896, Son, Sod1, Ctns, Plap, CG14764, Dredd, Urm1, CG11414, ras, Naa35, CG43175, CG4496, tara, Prp8, PTPMT1, CG42676, babo,
CR43670, mys, hebe, Dyro, Pdrg1, SCCRO, RpS19a, CG4497, snoRNA:Me28S-C3227a, U2af50, CG16935, Cwc25, CG6659, Pur-alpha, Gpdh1, CG34288, spn-E, CG33080, mRpL52, CG31122, CG5704, CG11333, CG18324, CG12576, Trmt61,
CG30373, Lamtor3, ALiX, trc, Neos, Keap1, yata, CG8046, Gdap1, DCTN6-p27, VhaAC45, O-fut2, LTV1, CG9330, Bhmt, phol, FBgn0259700, CG46312, CG9399, achi, lncRNA:CR44895, CG33062, Irp-1A, UGP, CG9356,
lncRNA:CR44588, Bub1, Ugt36A1, CG2993, asRNA:CR45175, Cam, CG3223, FBgn0265189, Mks1, Kaz, CG17658, CG32486, POLDIP2, CG14860, Treh, snoRNA:291, Cad87A, lncRNA:CR45540, lncRNA:CR45233, CG4968, CG9581, mRpL10, Tpt, D19B, bigmax,
CG9945, Hrb87F, sotv, FRG1, Uvrag, SMC6, CG8860, hay, DCTN3-p24, qkr58E-3, CG31855, CG17768, idc, CG8892, Hsc70-3, CG8237, gudu, JMJD5, mir-4977, Mfe2, Rop, mRpL55, Srrm234, ssh, Hsc70-4,
Arf1, CG11127, lncRNA:CR45298, Acox57D-p, pyd, clt, CG6843, Corin, RanBPM, MCPH1, Rpp14a, qkr58E-1, CG6418, CG7920, Sms, ssp6, CG17327, Agpat2, CG42813, HBS1, snoRNA:Me28S-A3407a, lncRNA:CR46085, D19A, robo1, Rpn8,
Fen1, be, me31B, lncRNA:CR45212, Gem3, pug, FBgn0086047, snoRNA:2R:9445205, CG8839, asRNA:CR45648, Cfp1, Atf3, f-cup, cue, CG7166, tapas, htt, CG9586, Cyp12a5, DNAlig4, Iru, CG1492, Su(z)2
